Q9UM89
Homo sapiens, GTRD 20.06

Method: at least one ChIP-seq meta-cluster of the factor in the promoter, -1000 to +100 bp from the transcription start site

Bound genes (79):
- FYN (FYN proto-oncogene, Src family tyrosine kinase)
- GKAP1 (G kinase anchoring protein 1)
- NPDC1 (neural proliferation, differentiation and control 1)
- ENSG00000237810
- H2AX (H2A.X variant histone)
- LCOR (ligand dependent nuclear receptor corepressor)
- NCOA6 (nuclear receptor coactivator 6)
- ITGA3 (integrin subunit alpha 3)
- KLF6 (KLF transcription factor 6)
- HNRNPU (heterogeneous nuclear ribonucleoprotein U)
- SAMD4A (sterile alpha motif domain containing 4A)
- ZNF804B (zinc finger protein 804B)
- ENSG00000279073
- LUC7L3 (LUC7 like 3 pre-mRNA splicing factor)
- CCN1 (cellular communication network factor 1)
- PKDCC (protein kinase domain containing, cytoplasmic)
- DGUOK (deoxyguanosine kinase)
- ENSG00000266441
- DCLK2 (doublecortin like kinase 2)
- TSPAN10 (tetraspanin 10)
- GATAD2A (GATA zinc finger domain containing 2A)
- H4C1 (H4 clustered histone 1)
- NCOA5 (nuclear receptor coactivator 5)
- BOLA1 (bolA family member 1)
- CEP68 (centrosomal protein 68)
- AL162497.1
- HIST1H3B
- SLC52A2 (solute carrier family 52 member 2)
- ANKRD29 (ankyrin repeat domain 29)
- PICART1 (p53 inducible cancer associated RNA transcript 1)
- TBC1D19 (TBC1 domain family member 19)
- CUX1 (cut like homeobox 1)
- CLK3 (CDC like kinase 3)
- CTBP1 (C-terminal binding protein 1)
- PTMA (prothymosin alpha)
- BLOC1S3 (biogenesis of lysosomal organelles complex 1 subunit 3)
- AC100835.1
- H2BC21 (H2B clustered histone 21)
- JUND (JunD proto-oncogene, AP-1 transcription factor subunit)
- BASP1-AS1 (BASP1 antisense RNA 1)
- LRP6 (LDL receptor related protein 6)
- ITGB1 (integrin subunit beta 1)
- HSD11B1L (hydroxysteroid 11-beta dehydrogenase 1 like)
- HES4 (hes family bHLH transcription factor 4)
- ZFAND5 (zinc finger AN1-type containing 5)
- EEF1A1 (eukaryotic translation elongation factor 1 alpha 1)
- BBS10 (Bardet-Biedl syndrome 10)
- UAP1 (UDP-N-acetylglucosamine pyrophosphorylase 1)
- NFKBIZ (NFKB inhibitor zeta)
- DHODH (dihydroorotate dehydrogenase (quinone))
- MNT (MAX network transcriptional repressor)
- AC005779.2
- RPS19 (ribosomal protein S19)
- CTBP1-DT (CTBP1 divergent transcript)
- ADCY3 (adenylate cyclase 3)
- FARP1 (FERM, ARH/RhoGEF and pleckstrin domain protein 1)
- PTP4A2 (protein tyrosine phosphatase 4A2)
- RAI14 (retinoic acid induced 14)
- H2AC20 (H2A clustered histone 20)
- ENSG00000259788
- FBXL6 (F-box and leucine rich repeat protein 6)
- RPS15A (ribosomal protein S15a)
- DGCR8 (DGCR8 microprocessor complex subunit)
- ASB18 (ankyrin repeat and SOCS box containing 18)
- RNF19B (ring finger protein 19B)
- SRSF6 (serine and arginine rich splicing factor 6)
- EIF3A (eukaryotic translation initiation factor 3 subunit A)
- ENSG00000235159
- EGR1 (early growth response 1)
- MTHFD1L (methylenetetrahydrofolate dehydrogenase (NADP+ dependent) 1 like)
- NPLOC4 (NPL4 homolog, ubiquitin recognition factor)
- TRIM52 (tripartite motif containing 52)
- NT5C2 (5'-nucleotidase, cytosolic II)
- ARHGAP28 (Rho GTPase activating protein 28)
- PGLYRP1 (peptidoglycan recognition protein 1)
- MIDN (midnolin)
- ETV3 (ETS variant transcription factor 3)
- IRS2 (insulin receptor substrate 2)
- ENSG00000213277
